microRNA set: exocytic vesicle
Species: Homo sapiens
Database: miEAA, miRPathDB GO Cellular component mature

microRNAs (4):
hsa-miR-133a-3p, hsa-miR-3677-3p, hsa-miR-6758-5p, hsa-miR-6856-5p
